Organism: Homo sapiens
Source: Enrichr library PhenGenI Association 2021
Set type: genes mapped to variants associated with a trait
Resource: https://www.ncbi.nlm.nih.gov/gap/phegeni

Genes (94):
ARHGAP31, BTNL2, IL33R, DENND1B, NUDT12, MARK2P15, CLEC16A, SYNGR1, FAM204BP, CCDC88B, UBA52P9, DLEU1, EXOC3L4, HLA-DRB1, IL7R, HLA-DQA1, SETP16, ALK, RPL6P8, RBM22P1, CAPN12, SNORD52, HLA-DRA, IL4R, UGT3A1,
CXCR5, RPL39P27, C6orf118, BCO1, DSC1, IL12RB2, BRAP, ACTN4, CAPSL, ELMO1, TYK2, MIR6774, POU2AF1, HLA-DQB1, TNFRSF1A, PA2G4P3, BTF3L4P3, LOC100144595, OR51I1, MANBA, PLCL2, C1orf53, RPL3, IL36R, NEU1,
GALNT13, LINC01100, DGKQ, LGALS7, PKD1L2, IL21R, KRAS, TNFSF15, NFKB1, TNPO3, DSG1, TIMMDC1, BTF3P13, NAB1, YPEL5, IL12A-AS1, QKI, FBXL20, RPL13P6, LOC285626, LINC01082, TNFAIP3, STAT4, IKZF3, HLA-DQA2,
SPIB, SNRPGP8, POGLUT1, PDGFB, TMEM39A, SPEF2, ARL14, CCL20, ATXN2, EIF4E, BTG4, TSBP1, RAD51B, PRKCB, LBH, HMGN2P8, MTCO3P1, MACIR, RPS6KA4

Gene set: Liver Cirrhosis, Biliary
